Organism: Homo sapiens
Source: MSigDB 2026.2.Hs, GO biological process

Members (6):
DDX6 EIF4E2 GIGYF1 GIGYF2 ZNF598 ZPR1

Gene list: GOBP_PRE_MRNA_CATABOLIC_PROCESS
pre-mRNA catabolic process
Exact source: GO:1990261
